microRNA: hsa-miR-494
Species: Homo sapiens
Database: miRecords validated targets

Validated targets (1):
- PTEN (phosphatase and tensin homolog): PMID 20006626
